Gene set: MP_ABNORMAL_PITUITARY_GLAND_DEVELOPMENT
Species: Mus musculus
Database: MSigDB 2026.2.Mm, Mammalian Phenotype Ontology
Description: malformation or incomplete differentiation of the compound gland suspended from the base of the hypothalamus, which secretes somatotropins, prolactin, TSH (thyroid-stimulating hormone), gonadotropins, adrenal corticotropin
Exact source: MP:0003816

Members (42):
Cmip, Dmxl2, Bmp4, Nbea, Hesx1, Trh, Rpgrip1l, Atp11a, Fgfr2, Slc20a2, H13, Trappc9, Sox3, Lhx3, Slc25a20, Nkx2-1, Wdr11, Adamts3, Hes1, Pitx2, Rala, Coro1c, Chd7, Sox2, Foxc1,
Hhex, Insm1, Cir1, Traf6, Pgap1, B4galt1, Isl1, Tle5, Nog, Capza2, Actn4, Prop1, Lhx4, Npat, Fgf10, Fuz, Tcof1
